# acetylcholine-gated monoatomic cation-selective channel activity (GO:0022848)

Organism: Mus musculus
Source: miEAA, GO Annotations indirect mature

microRNAs (76):
mmu-miR-19a-3p, mmu-miR-301a-3p, mmu-miR-122-5p, mmu-miR-19b-3p, mmu-miR-5127, mmu-miR-546, mmu-miR-876-3p, mmu-miR-3110-5p, mmu-miR-24-3p, mmu-miR-3470b, mmu-miR-466j, mmu-miR-466f-3p, mmu-miR-145a-5p, mmu-miR-295-3p, mmu-miR-3473c, mmu-miR-150-5p, mmu-miR-672-3p, mmu-miR-139-5p, mmu-miR-466l-5p, mmu-miR-130b-3p, mmu-miR-301b-3p, mmu-miR-324-3p, mmu-miR-669c-3p, mmu-miR-466k, mmu-miR-1971,
mmu-miR-302d-3p, mmu-miR-684, mmu-miR-148a-3p, mmu-miR-140-5p, mmu-miR-466i-3p, mmu-miR-1187, mmu-miR-194-5p, mmu-miR-5133, mmu-miR-1981-5p, mmu-miR-3475-3p, mmu-miR-128-3p, mmu-miR-5125, mmu-miR-155-5p, mmu-miR-466i-5p, mmu-miR-466h-5p, mmu-miR-466n-5p, mmu-miR-7b-5p, mmu-miR-3087-3p, mmu-miR-493-3p, mmu-miR-3067-5p, mmu-miR-466d-5p, mmu-miR-5114, mmu-miR-1927, mmu-miR-152-3p, mmu-miR-3471,
mmu-miR-3089-5p, mmu-miR-105, mmu-miR-466e-5p, mmu-miR-148b-3p, mmu-miR-302a-3p, mmu-miR-291a-3p, mmu-miR-467f, mmu-miR-1958, mmu-miR-466a-5p, mmu-miR-344-3p, mmu-miR-130a-3p, mmu-miR-3106-5p, mmu-miR-509-5p, mmu-miR-294-3p, mmu-miR-362-3p, mmu-miR-344c-3p, mmu-miR-669m-5p, mmu-miR-710, mmu-miR-329-3p, mmu-miR-302b-3p, mmu-miR-466m-5p, mmu-miR-125b-2-3p, mmu-miR-466q, mmu-miR-3961, mmu-miR-466p-5p,
mmu-miR-878-5p
